Organism: Homo sapiens
Source: Enrichr library Virus-Host PPI P-HIPSTer 2020
Set type: human proteins that interact, or are predicted to interact, with a virus or viral protein
Resource: http://phipster.org/

Genes (82):
ACBD7, ACTA1, ACTA2, ACTB, ACTBL2, ACTC1, ACTG1, ACTL6A, ACTR1A, APC, APOA4, APP, ARHGEF4, ATM, BAG3, BBS4, BIN1, CBL, CDK2, CUL3, DSP, DYNC1H1, EFS, EP300, ESR1,
EZR, GPR148, GRB2, GRK2, GSK3B, H2AX, HGS, HMOX2, HSCB, HSPA4, HSPA8, IFNE, IGSF8, IL12B, JAM3, MARVELD2, MSN, OR10H3, OR10J1, OR51G1, OR5T1, OR6S1, P08107, PIK3R1, PIK3R3,
PLS3, POTEE, POTEF, POTEI, POTEJ, PSME3, RPRD1B, SEC31B, SFN, SNX6, SPTAN1, SRA1, SRC, SRD5A3, STAT1, STAT3, STX10, STX1A, STX6, TERF1, TLN1, TRGV3, TSNARE1, UBC, UBD,
UQCR11, YWHAB, YWHAE, YWHAG, YWHAH, YWHAQ, YWHAZ

Set: Human T-cell leukemia virus type I p21 TM (gene: env)
